Organism: Homo sapiens
Source: Enrichr library BioPlex 2017
Set type: proteins that physically interact with the named protein or belong to its complex
Resource: http://bioplex.hms.harvard.edu/

Genes (13):
TRAPPC3, TRAPPC1, VHL, CHEK1, TRAPPC2, TRAPPC9, TRAPPC4, MTA2, TRAPPC14, TRAPPC10, TRAPPC2L, TRAPPC5, TRAPPC6B

Set: BCL2L14
